Organism: Homo sapiens
Source: miEAA, miRWalk Pathways mature

microRNAs (16):
- hsa-let-7b-5p
- hsa-miR-10a-5p
- hsa-miR-124-3p
- hsa-miR-130b-5p
- hsa-miR-17-5p
- hsa-miR-186-5p
- hsa-miR-197-3p
- hsa-miR-19a-3p
- hsa-miR-26b-5p
- hsa-miR-30c-5p
- hsa-miR-320a-3p
- hsa-miR-320e
- hsa-miR-335-5p
- hsa-miR-375-3p
- hsa-miR-423-3p
- hsa-miR-425-5p

microRNA set: P02771 Pyrimidine Metabolism
